Organism: Mus musculus
Source: miEAA, GO Annotations indirect mature

microRNAs (145):
- mmu-miR-329-3p
- mmu-miR-3102-5p
- mmu-miR-669j
- mmu-miR-297b-5p
- mmu-miR-7b-5p
- mmu-miR-1952
- mmu-miR-425-5p
- mmu-miR-301a-3p
- mmu-miR-1931
- mmu-miR-27a-3p
- mmu-miR-758-3p
- mmu-miR-29b-3p
- mmu-miR-19b-3p
- mmu-miR-1894-3p
- mmu-miR-1197-3p
- mmu-miR-488-3p
- mmu-miR-93-5p
- mmu-miR-466k
- mmu-miR-410-5p
- mmu-miR-9-5p
- mmu-miR-29b-1-5p
- mmu-miR-466n-5p
- mmu-miR-324-3p
- mmu-miR-3100-5p
- mmu-miR-466i-3p
- mmu-miR-450b-5p
- mmu-miR-410-3p
- mmu-miR-1903
- mmu-miR-503-5p
- mmu-miR-599
- mmu-miR-669i
- mmu-miR-1199-5p
- mmu-miR-214-3p
- mmu-miR-291b-3p
- mmu-miR-590-3p
- mmu-miR-873a-5p
- mmu-miR-721
- mmu-miR-129-5p
- mmu-miR-200a-3p
- mmu-miR-297c-5p
- mmu-miR-450b-3p
- mmu-miR-1306-5p
- mmu-miR-324-5p
- mmu-miR-223-3p
- mmu-miR-466j
- mmu-miR-409-5p
- mmu-miR-1971
- mmu-miR-92a-3p
- mmu-miR-3074-2-3p
- mmu-miR-106b-5p
- mmu-miR-205-5p
- mmu-miR-466i-5p
- mmu-miR-5107-5p
- mmu-let-7i-5p
- mmu-miR-1933-3p
- mmu-miR-122-5p
- mmu-miR-466d-5p
- mmu-miR-3110-5p
- mmu-miR-466l-5p
- mmu-miR-24-3p
- mmu-miR-15a-5p
- mmu-miR-452-3p
- mmu-miR-448-3p
- mmu-miR-542-3p
- mmu-miR-338-5p
- mmu-miR-743a-3p
- mmu-miR-381-3p
- mmu-miR-3092-3p
- mmu-miR-541-5p
- mmu-miR-20a-5p
- mmu-miR-181a-5p
- mmu-miR-98-5p
- mmu-miR-124-3p
- mmu-miR-26a-5p
- mmu-miR-363-5p
- mmu-miR-181b-5p
- mmu-miR-335-3p
- mmu-miR-696
- mmu-miR-677-5p
- mmu-miR-344d-3p
- mmu-miR-362-3p
- mmu-miR-3968
- mmu-miR-547-3p
- mmu-miR-135a-5p
- mmu-miR-301b-3p
- mmu-miR-186-5p
- mmu-miR-106a-5p
- mmu-miR-466h-5p
- mmu-miR-712-5p
- mmu-miR-23a-3p
- mmu-miR-466q
- mmu-miR-743b-3p
- mmu-miR-297a-5p
- mmu-miR-431-5p
- mmu-miR-669m-5p
- mmu-miR-377-3p
- mmu-miR-33-5p
- mmu-miR-5125
- mmu-miR-19a-3p
- mmu-miR-1188-5p
- mmu-miR-1981-5p
- mmu-miR-130b-3p
- mmu-miR-3061-5p
- mmu-miR-136-5p
- mmu-miR-669e-5p
- mmu-miR-29a-3p
- mmu-miR-135b-5p
- mmu-miR-1970
- mmu-miR-706
- mmu-miR-709
- mmu-miR-17-5p
- mmu-miR-1948-3p
- mmu-miR-5098
- mmu-miR-539-3p
- mmu-miR-3098-5p
- mmu-miR-130a-3p
- mmu-miR-3100-3p
- mmu-miR-30e-5p
- mmu-miR-338-3p
- mmu-miR-325-3p
- mmu-let-7b-5p
- mmu-miR-340-5p
- mmu-miR-466m-5p
- mmu-miR-5127
- mmu-miR-146a-5p
- mmu-miR-5101
- mmu-miR-149-5p
- mmu-miR-1968-5p
- mmu-miR-199a-3p
- mmu-miR-471-3p
- mmu-miR-31-5p
- mmu-miR-208a-5p
- mmu-miR-3473c
- mmu-miR-1224-5p
- mmu-miR-150-5p
- mmu-miR-20b-5p
- mmu-miR-142a-3p
- mmu-miR-761
- mmu-miR-155-5p
- mmu-miR-344e-3p
- mmu-miR-125b-5p
- mmu-miR-362-5p
- mmu-miR-199b-3p
- mmu-miR-467a-5p
- mmu-miR-543-3p

microRNA set: response to wounding (GO:0009611)
